Organism: Mus musculus
Source: miEAA, GO Annotations indirect mature

microRNAs (8):
mmu-miR-152-3p, mmu-miR-148a-3p, mmu-miR-29b-3p, mmu-miR-29a-3p, mmu-miR-126a-3p, mmu-miR-148b-3p, mmu-miR-143-5p, mmu-miR-124-3p

microRNA set: DNA (cytosine-5-)-methyltransferase activity, acting on CpG substrates (GO:0051718)
